Gene set: Hepatocyte:Liver
Species: Homo sapiens
Database: Enrichr library CellMarker Augmented 2021
Set type: marker genes of a cell type
Resource: http://biocc.hrbmu.edu.cn/CellMarker/

Genes (13):
- KRT18 (keratin 18)
- AFP (alpha fetoprotein)
- CYP3A4 (cytochrome P450 family 3 subfamily A member 4)
- ABCC2 (ATP binding cassette subfamily C member 2)
- ARG1 (arginase 1)
- MME (membrane metalloendopeptidase)
- ALB (albumin)
- TJP1 (tight junction protein 1)
- CYP2C9 (cytochrome P450 family 2 subfamily C member 9)
- KRT8 (keratin 8)
- HNF4A (hepatocyte nuclear factor 4 alpha)
- CPS1 (carbamoyl-phosphate synthase 1)
- TAT (tyrosine aminotransferase)
